# hsa-miR-4768-5p

Organism: Homo sapiens
Source: DIANA-TarBase v9

Targets supported by HITS-CLIP (78):
- RBM5 (RNA binding motif protein 5)
- SLITRK5 (SLIT and NTRK like family member 5)
- UBE2Q1 (ubiquitin conjugating enzyme E2 Q1)
- ZBTB37 (zinc finger and BTB domain containing 37)
- KDM4A (lysine demethylase 4A)
- CHD2 (chromodomain helicase DNA binding protein 2)
- SSBP3 (single stranded DNA binding protein 3)
- AAK1 (AP2 associated kinase 1)
- ADGRB3 (adhesion G protein-coupled receptor B3)
- FOXJ3 (forkhead box J3)
- EP300 (EP300 lysine acetyltransferase)
- NNT (nicotinamide nucleotide transhydrogenase)
- ZNF207 (zinc finger protein 207)
- UBTF (upstream binding transcription factor)
- BIRC6 (baculoviral IAP repeat containing 6)
- DAZAP1 (DAZ associated protein 1)
- CFL2 (cofilin 2)
- NLGN2 (neuroligin 2)
- AVL9 (AVL9 cell migration associated)
- TBL1X (transducin beta like 1 X-linked)
- NOL4L (nucleolar protein 4 like)
- MATCAP2 (microtubule associated tyrosine carboxypeptidase 2)
- NCAM1 (neural cell adhesion molecule 1)
- TGFBR1 (transforming growth factor beta receptor 1)
- ZNF281 (zinc finger protein 281)
- BSN (bassoon presynaptic cytomatrix protein)
- CTPS1 (CTP synthase 1)
- LCMT1 (leucine carboxyl methyltransferase 1)
- ROBO1 (roundabout guidance receptor 1)
- PBX2 (PBX homeobox 2)
- SHANK2 (SH3 and multiple ankyrin repeat domains 2)
- MACF1 (microtubule actin crosslinking factor 1)
- NAA25 (N-alpha-acetyltransferase 25, NatB auxiliary subunit)
- CACHD1 (cache domain containing 1)
- ANKRD17 (ankyrin repeat domain 17)
- EIF4G1 (eukaryotic translation initiation factor 4 gamma 1)
- FGFR1 (fibroblast growth factor receptor 1)
- ADAMTS10 (ADAM metallopeptidase with thrombospondin type 1 motif 10)
- MED13L (mediator complex subunit 13L)
- ZNF35 (zinc finger protein 35)
- OXSR1 (oxidative stress responsive kinase 1)
- PTPRD (protein tyrosine phosphatase receptor type D)
- TMOD2 (tropomodulin 2)
- DYNC1H1 (dynein cytoplasmic 1 heavy chain 1)
- DENND2A (DENN domain containing 2A)
- ADCY6 (adenylate cyclase 6)
- LRRC8D (leucine rich repeat containing 8 VRAC subunit D)
- CDK12 (cyclin dependent kinase 12)
- SERINC3 (serine incorporator 3)
- CACNB2 (calcium voltage-gated channel auxiliary subunit beta 2)
- PREP (prolyl endopeptidase)
- MAP3K13 (mitogen-activated protein kinase kinase kinase 13)
- DERL2 (derlin 2)
- ADCY1 (adenylate cyclase 1)
- ZNF84 (zinc finger protein 84)
- PPFIA2 (PPFI scaffold protein A2)
- CACYBP (calcyclin binding protein)
- RBM6 (RNA binding motif protein 6)
- ZEB2 (zinc finger E-box binding homeobox 2)
- PCNX1 (pecanex 1)
- ROCK1 (Rho associated coiled-coil containing protein kinase 1)
- CCDC90B (coiled-coil domain containing 90B)
- ENSG00000284989
- TOP1 (DNA topoisomerase I)
- FAM43A (family with sequence similarity 43 member A)
- ZFYVE26 (zinc finger FYVE-type containing 26)
- IGF1R (insulin like growth factor 1 receptor)
- DMXL1 (Dmx like 1)
- CPD (carboxypeptidase D)
- KHSRP (KH-type splicing regulatory protein)
- MAP1B (microtubule associated protein 1B)
- TNRC6B (trinucleotide repeat containing adaptor 6B)
- TRIO (trio Rho guanine nucleotide exchange factor)
- GSK3B (glycogen synthase kinase 3 beta)
- ZNF148 (zinc finger protein 148)
- SOCS7 (suppressor of cytokine signaling 7)
- ZNF532 (zinc finger protein 532)
- UBXN4 (UBX domain protein 4)
